Organism: Homo sapiens
Source: Enrichr library Rare Diseases AutoRIF ARCHS4 Predictions
Set type: genes associated with a disease
Resource: https://amp.pharm.mssm.edu/geneshot/

Genes (200):
ADAM33, ADAMTS12, ADAMTS2, ADAMTS7, ADAMTSL1, ADGRA2, ADM, AEBP1, AFAP1, ALDH1L2, ANGPTL2, ANTXR1, ARHGEF17, ASAP1, ATP2B4, B3GNT9, BDNF, BGN, BMP1, C1orf198, C1R, CALD1, CALU, CAVIN1, CCDC80,
CCN1, CCN2, CD248, CDH11, CDON, CEMIP, CHPF, CKAP4, CLMP, COL11A1, COL12A1, COL16A1, COL1A1, COL1A2, COL3A1, COL4A2, COL5A1, COL5A2, COL6A1, COL6A2, COL6A3, COL8A1, COLEC12, COPZ2, CPZ,
CREB3L1, CRIM1, CTHRC1, CTIF, DDR2, DENND2B, DKK3, EFEMP2, EHD2, ELN, EMILIN1, EVA1B, EVC, EXT1, FAM114A1, FBLN1, FBLN2, FBLN5, FBN1, FERMT2, FGFR1, FKBP10, FKBP9, FN1, FRMD6,
FSTL1, FZD2, GAS1, GAS6, GPC1, GPR176, GPX8, GREM1, HEG1, HS6ST3, IGFBP3, IGFBP4, IGFBP6, ISLR, ITGA11, ITGBL1, JCAD, KANK2, KCNK2, KDELR3, KIAA1549L, KIRREL1, LAMA2, LAMA4, LAMB1,
LAMB2, LAMC1, LAYN, LOX, LOXL1, LOXL2, LRP1, LRRC17, LTBP1, LTBP2, LUM, MAP4, MARCHF4, MARVELD1, MFAP4, MFAP5, MFGE8, MMP2, MRC2, MRGPRF, MXRA5, MXRA7, MXRA8, MYL9, NFATC4,
NGF, NID1, NID2, NTN4, P3H1, P3H3, P4HA2, PALLD, PAMR1, PARVA, PCDHGA12, PCDHGB5, PCOLCE, PDGFRB, PDLIM7, PDZRN3, PLOD1, PODN, POFUT2, POSTN, PRRX1, PRRX2, PRSS12, PSG5, PTK7,
PXDC1, PXDN, RCN1, RCN3, RECK, RP11-93I21.2, SAMD4A, SCARF2, SEC24D, SEPTIN11, SERPINH1, SH3BP4, SH3PXD2A, SLC12A4, SLIT3, SNX25, SPARC, SRPX2, SSC5D, STC2, SULF1, SVEP1, SYDE1, TAGLN, TEAD1,
TEAD3, TGFB1I1, THBS1, THBS2, THY1, TIMP2, TKTL1, TMEM119, TMEM47, TNC, TNFRSF11B, TOMM70, TPM2, TPM4, TRAM2, TRIOBP, TWIST1, TWIST2, VASN, VEGFC, VGLL3, VIM, WNT5A, WNT5B, ZNF469

Gene list: Iridogoniodysgenesis and skeletal anomalies
